microRNA set: GO0009615 response to virus
Species: Mus musculus
Database: miEAA, miRWalk GO mature

microRNAs (23):
mmu-miR-124-3p, mmu-miR-125b-5p, mmu-miR-140-5p, mmu-miR-146a-5p, mmu-miR-149-5p, mmu-miR-15a-5p, mmu-miR-17-5p, mmu-miR-181a-5p, mmu-miR-223-3p, mmu-miR-24-3p, mmu-miR-26a-5p, mmu-miR-298-5p, mmu-miR-30e-5p, mmu-miR-324-3p, mmu-miR-340-5p, mmu-miR-34b-5p, mmu-miR-351-5p, mmu-miR-362-5p, mmu-miR-425-5p, mmu-mir-483, mmu-miR-541-5p, mmu-miR-758-3p, mmu-miR-9-5p
